# ZNF451 (zinc finger protein 451)

Organism: Homo sapiens
Source: ChEA3 tissue library, prostate
Content: genes co-expressed with the factor in samples of this tissue

Co-expressed genes (300):
BRWD1, ZNF507, ERCC6L2, BLTP1, LNPEP, UBN2, SENP6, TET2, CRYBG3, BRAF, MKLN1, ATM, USP34, MGA, SETX, RALGAPA1, ZNF407, PHC3, DNAJB14, INO80D, UBR2, XRN1, CPLANE1, BIRC6, RC3H1,
LATS1, FNIP1, WDFY3, SCAF8, DOP1A, RIF1, AFG2A, N4BP2, VCPIP1, PCM1, ZNF808, ZNF91, NHLRC2, VPS13C, INTS6, HELZ, SNX13, ZNF264, RBM12B, CHD9, USF3, DYRK1A, MON2, PIKFYVE, SHPRH,
RICTOR, CENPC, ZNF460, PUS7L, HOOK3, RLIM, ALMS1, MBD5, PTAR1, ZDHHC21, KMT2C, DPY19L3, DENND4C, RAPGEF6, ZNF780B, N4BP2L2, ZNF417, SMAD2, UTY, ZNF782, ZNF708, ATAD2B, ARID2, UTRN, TIGD1,
TRIP11, ZNF141, ATG2B, MYO9A, FBXL4, CLASP2, FRYL, SCAI, ZNF431, AKAP11, ZNF280D, TMEM106B, MLH3, PHF3, ESCO1, USP45, USP37, NF1, SENP5, ZFYVE16, SMAD4, ZBED6, ZNF292, TNRC6B, MAP3K2,
RELCH, USP15, ZNF721, RANBP17, ZNF493, GPATCH2L, AFF1, ATF7IP, PPIP5K2, AVL9, DMTF1, PPP1R9A, ZNF551, AFF4, ZNF780A, TRPM7, MPDZ, ZNF562, LRP6, ZNF587B, KANSL1L, GK5, FER, TBCK, ZBTB37,
ZNF483, ZNF254, RANBP2, SPG11, ATP11B, ZKSCAN1, NFAT5, PTPN4, BICRAL, LRRN3, RNF169, ELF2, SMG1P3, COG5, SAR1B, PLEKHA5, RGPD5, POU5F2, SMG1, REV3L, ZKSCAN8, NUFIP2, LRRTM2, UBR1, TOR1AIP2,
ZNF426, ZFX, ARID1B, GCC2, CC2D2A, PHACTR2, SMG1P1, SCAF11, ARHGAP12, RP11-274B21.1, POLK, MRE11, ZNF621, KIAA0825, BRWD3, ZNF37A, REL, NOPCHAP1, RUFY2, ZNF480, GOLGB1, NFIB, PCMTD1, SFT2D2, CCSER1,
BPTF, UBR3, ICE2, B4GALNT2, SLX4IP, ZNF586, MCM9, ARFGEF1, MDM4, CHIC1, ZNF510, PIK3C2A, FRK, TVP23C, DDX17, ZFP14, ASH1L, DNAJC10, LPP, SPICE1, ZNF33B, ZNF529, EIF2AK2, CREBRF, ANKRD36,
FBXL20, ADGRV1, HLA-DQA1, ATXN7L1, INVS, TOGARAM1, RGS17, WASHC4, EXOSC6, KRABD5, FNTA, DENND4A, SLF2, NIPBL, ZNF124, FAM241A, FSIP2, ZBTB20, DNAH14, PRP4K, TTC3, NAPG, TAB3, COA1, DIAPH2,
ARL5A, CCDC144BP, RPAP2, BACH1, MBTD1, GRK3, CCDC186, RBAK, TAOK1, TFPI, EFCAB13, AC092881.1, MPV17L, ZNF506, KDM4C, SETD2, ZNF737, ABCA5, THADA, PIGFP2, SECISBP2, RP11-393I2.2, WDR27, RALGAPB, BAZ2B,
OTULIN, ZNF841, TMEM181, ZNF430, POC1B, ATXN7, POFUT3, DDHD1, CLN5, RBM28, CCDC125, ZNF549, CEP350, LCLAT1, ZNF226, CEP192, CFLAR, SLC60A2, ZNF587, ZNF43, ZNF462, TEX9, EFHC1, PIAS2, JMY,
ZNF268, ZNF160, LCOR, ARHGEF38, SOS1, TYW5, SLC35F5, ABI2, SECISBP2L, CHD1, PSMD10P1, AKAP9, ZNF638, SMC5, ZNF224, ZNF148, AGO3, RBM33, KMT2A, RFX3, ZNF606, CEP85L, RO60, AP000769.1, ZNF354B
